Organism: Homo sapiens
Source: Enrichr library Rummagene signatures
Set type: gene sets mined from supplementary tables of open-access papers
Resource: https://rummagene.com/

Labelled up (68):
- EGR2 (early growth response 2)
- KLF10 (KLF transcription factor 10)
- RGS16 (regulator of G protein signaling 16)
- IER2 (immediate early response 2)
- SLC2A1 (solute carrier family 2 member 1)
- ERRFI1 (ERBB receptor feedback inhibitor 1)
- DUSP6 (dual specificity phosphatase 6)
- IRF2BPL (interferon regulatory factor 2 binding protein like)
- KLHDC8A (kelch domain containing 8A)
- EGR4 (early growth response 4)
- SERPINE1 (serpin family E member 1)
- DNAJB1 (DnaJ heat shock protein family (Hsp40) member B1)
- PHLDA1 (pleckstrin homology like domain family A member 1)
- SGK1 (serum/glucocorticoid regulated kinase 1)
- LFNG (LFNG O-fucosylpeptide 3-beta-N-acetylglucosaminyltransferase)
- SPRY2 (sprouty RTK signaling antagonist 2)
- ZFP36L2 (ZFP36 like 2 zinc finger CCCH-type)
- SERTAD1 (SERTA domain containing 1)
- TNFSF18 (TNF superfamily member 18)
- F3 (coagulation factor III, tissue factor)
- SPRY4 (sprouty RTK signaling antagonist 4)
- LIF (LIF interleukin 6 family cytokine)
- CSRNP1 (cysteine and serine rich nuclear protein 1)
- FOSL1 (FOS like 1, AP-1 transcription factor subunit)
- CEBPB (CCAAT enhancer binding protein beta)
- SDC4 (syndecan 4)
- PIM1 (Pim-1 proto-oncogene, serine/threonine kinase)
- IER5L (immediate early response 5 like)
- BHLHE40 (basic helix-loop-helix family member e40)
- JUN (Jun proto-oncogene, AP-1 transcription factor subunit)
- EREG (epiregulin)
- FOS (Fos proto-oncogene, AP-1 transcription factor subunit)
- JUNB (JunB proto-oncogene, AP-1 transcription factor subunit)
- IER3 (immediate early response 3)
- HES1 (hes family bHLH transcription factor 1)
- NAB2 (NGFI-A binding protein 2)
- DUSP5 (dual specificity phosphatase 5)
- BTG2 (BTG anti-proliferation factor 2)
- PLK3 (polo like kinase 3)
- ATF3 (activating transcription factor 3)
- FOSL2 (FOS like 2, AP-1 transcription factor subunit)
- TGIF1 (TGFB induced factor homeobox 1)
- EPHA2 (EPH receptor A2)
- DUSP1 (dual specificity phosphatase 1)
- DUSP10 (dual specificity phosphatase 10)
- EGR3 (early growth response 3)
- PTGS2 (prostaglandin-endoperoxide synthase 2)
- FAM110C (family with sequence similarity 110 member C)
- EGR1 (early growth response 1)
- ZFP36L1 (ZFP36 like 1 zinc finger CCCH-type)
- GDF15 (growth differentiation factor 15)
- KCTD11 (potassium channel tetramerization domain containing 11)
- NR4A3 (nuclear receptor subfamily 4 group A member 3)
- HBEGF (heparin binding EGF like growth factor)
- MAP3K14 (mitogen-activated protein kinase kinase kinase 14)
- SPRR1A (small proline rich protein 1A)
- CH25H (cholesterol 25-hydroxylase)
- TRIB1 (tribbles pseudokinase 1)
- NUAK2 (NUAK family kinase 2)
- DUSP4 (dual specificity phosphatase 4)
- NR4A1 (nuclear receptor subfamily 4 group A member 1)
- FOSB (FosB proto-oncogene, AP-1 transcription factor subunit)
- ZFP36 (ZFP36 zinc finger CCCH-type)
- PLOD3 (procollagen-lysine,2-oxoglutarate 5-dioxygenase 3)
- MAFF (MAF bZIP transcription factor F)
- TCIM (transcriptional and immune response regulator)
- ARC (activity regulated cytoskeleton associated protein)
- ARID5A (AT-rich interaction domain 5A)

Gene list: PMC4450512-elife07186s002.xlsx-1hrComparison-1 Hr FGF Up
Study: PMC4450512
